# DNDI1417234

Organism: Homo sapiens
Source: DGIdb

Targets (4):
- CYP1A2 (cytochrome P450 family 1 subfamily A member 2): DTC
- CYP2C19 (cytochrome P450 family 2 subfamily C member 19): DTC
- CYP2C9 (cytochrome P450 family 2 subfamily C member 9): DTC
- CYP3A4 (cytochrome P450 family 3 subfamily A member 4): DTC
